# Hereditary hemorrhagic telangiectasia ORPHA:774

Organism: Homo sapiens
Source: Enrichr library Orphanet Augmented 2021
Set type: genes associated with a disease
Resource: http://www.orphadata.org/

Genes (104):
- A2M (alpha-2-macroglobulin)
- ABCA6 (ATP binding cassette subfamily A member 6)
- ABCA8 (ATP binding cassette subfamily A member 8)
- ACSM5 (acyl-CoA synthetase medium chain family member 5)
- ACTA2 (actin alpha 2, smooth muscle)
- ACVRL1 (activin A receptor like type 1)
- ADAMTS2 (ADAM metallopeptidase with thrombospondin type 1 motif 2)
- ADCY4 (adenylate cyclase 4)
- ADGRA2 (adhesion G protein-coupled receptor A2)
- ADGRF5 (adhesion G protein-coupled receptor F5)
- ADGRL4 (adhesion G protein-coupled receptor L4)
- ADH1B (alcohol dehydrogenase 1B (class I), beta polypeptide)
- AEBP1 (AE binding protein 1)
- ANPEP (alanyl aminopeptidase, membrane)
- APLNR (apelin receptor)
- AQP1 (aquaporin 1 (Colton blood group))
- ARHGAP31 (Rho GTPase activating protein 31)
- ARHGEF15 (Rho guanine nucleotide exchange factor 15)
- ASPN (asporin)
- BGN (biglycan)
- C1QA (complement C1q A chain)
- C1QB (complement C1q B chain)
- C1QC (complement C1q C chain)
- C1QTNF5 (C1q and TNF related 5)
- C1S (complement C1s)
- C7 (complement C7)
- CALCRL (calcitonin receptor like receptor)
- CCL14 (C-C motif chemokine ligand 14)
- CCL2 (C-C motif chemokine ligand 2)
- CCL21 (C-C motif chemokine ligand 21)
- CD248 (CD248 molecule)
- CD34 (CD34 molecule)
- CD93 (CD93 molecule)
- CDH5 (cadherin 5)
- CFH (complement factor H)
- CLEC14A (C-type lectin domain containing 14A)
- CLEC3B (C-type lectin domain family 3 member B)
- CMKLR1 (chemerin chemokine-like receptor 1)
- COL15A1 (collagen type XV alpha 1 chain)
- COL1A2 (collagen type I alpha 2 chain)
- COL3A1 (collagen type III alpha 1 chain)
- COL6A3 (collagen type VI alpha 3 chain)
- COX7A1 (cytochrome c oxidase subunit 7A1)
- CPED1 (cadherin like and PC-esterase domain containing 1)
- CPQ (carboxypeptidase Q)
- CXCL12 (C-X-C motif chemokine ligand 12)
- CYP27A1 (cytochrome P450 family 27 subfamily A member 1)
- DAB2 (DAB adaptor protein 2)
- DCHS1 (dachsous cadherin-related 1)
- DCN (decorin)
- DPT (dermatopontin)
- ECSCR (endothelial cell surface expressed chemotaxis and apoptosis regulator)
- EFEMP2 (EGF-like fibulin extracellular matrix protein 2)
- EMILIN1 (elastin microfibril interfacer 1)
- ENG (endoglin)
- ERG (ETS transcription factor ERG)
- FCGRT (Fc gamma receptor and transporter)
- FCN3 (ficolin 3)
- FGD5 (FYVE, RhoGEF and PH domain containing 5)
- FLT1 (fms related receptor tyrosine kinase 1)
- FMOD (fibromodulin)
- FOLR2 (folate receptor beta)
- FPR3 (formyl peptide receptor 3)
- GDF2 (growth differentiation factor 2)
- GGT5 (gamma-glutamyltransferase 5)
- GJA4 (gap junction protein alpha 4)
- HGF (hepatocyte growth factor)
- HSD11B1 (hydroxysteroid 11-beta dehydrogenase 1)
- HTRA3 (HtrA serine peptidase 3)
- IGFBP7 (insulin like growth factor binding protein 7)
- LDB2 (LIM domain binding 2)
- LRRC32 (leucine rich repeat containing 32)
- LYVE1 (lymphatic vessel endothelial hyaluronan receptor 1)
- MEDAG (mesenteric estrogen dependent adipogenesis)
- MFAP4 (microfibril associated protein 4)
- MRC1 (mannose receptor C-type 1)
- MS4A4A (membrane spanning 4-domains A4A)
- MYCT1 (MYC target 1)
- NOTCH4 (notch receptor 4)
- PCDH12 (protocadherin 12)
- PDGFRA (platelet derived growth factor receptor alpha)
- PDGFRB (platelet derived growth factor receptor beta)
- PECAM1 (platelet and endothelial cell adhesion molecule 1)
- PLVAP (plasmalemma vesicle associated protein)
- PODN (podocan)
- POSTN (periostin)
- RHOJ (ras homolog family member J)
- RNASE1 (ribonuclease A family member 1, pancreatic)
- ROBO4 (roundabout guidance receptor 4)
- SERPING1 (serpin family G member 1)
- SHE (Src homology 2 domain containing E)
- SLCO2B1 (solute carrier organic anion transporter family member 2B1)
- SMAD4 (SMAD family member 4)
- SPARC (secreted protein acidic and cysteine rich)
- STAB1 (stabilin 1)
- TDRD10 (tudor domain containing 10)
- TEK (TEK receptor tyrosine kinase)
- TIE1 (tyrosine kinase with immunoglobulin like and EGF like domains 1)
- TMEM176A (transmembrane protein 176A)
- TNS1 (tensin 1)
- VCAM1 (vascular cell adhesion molecule 1)
- VSIG4 (V-set and immunoglobulin domain containing 4)
- VWF (von Willebrand factor)
- ZEB2 (zinc finger E-box binding homeobox 2)
